# mmu-miR-489-3p

Organism: Mus musculus
Source: Enrichr library miRTarBase 2017
Set type: experimentally supported targets of a microRNA
Resource: http://mirtarbase.mbc.nctu.edu.tw/

Genes (17):
Tmem178b, Atp5mc3, Atp6v1e2, Steap2, Egln2, Hecw1, ZNF778, Armc2, Rab2b, Myd88, Slc38a9, Ybey, Cdc14a, Zzz3, Dtna, Dennd4b, Dlgap1
